Organism: Homo sapiens
Source: Probes & Drugs

Targets (5):
- ADRA1A (adrenoceptor alpha 1A): biochemical pActivity 5.26
- ADRA1B (adrenoceptor alpha 1B): biochemical pActivity 5.26
- ADRA1D (adrenoceptor alpha 1D): biochemical pActivity 5.26
- GRIN1 (glutamate ionotropic receptor NMDA type subunit 1): biochemical pActivity 6.82; cellular pActivity 6.85
- GRIN2B (glutamate ionotropic receptor NMDA type subunit 2B): biochemical pActivity 6.82; cellular pActivity 6.85

Compound: PD179974
